Organism: Homo sapiens
Source: miEAA, miRTarBase mature

microRNAs (8):
- hsa-let-7b-5p
- hsa-miR-1-3p
- hsa-miR-124-3p
- hsa-miR-186-5p
- hsa-miR-222-3p
- hsa-miR-331-3p
- hsa-miR-493-3p
- hsa-miR-615-3p

microRNA set: PLXNB2
